# RECOMBINANT FACTOR IX FC FUSION PROTEIN

Organism: Homo sapiens
Source: DGIdb

Targets (4):
- F10 (coagulation factor X): TdgClinicalTrial
- FGA (fibrinogen alpha chain): TdgClinicalTrial
- FGB (fibrinogen beta chain): TdgClinicalTrial
- FGG (fibrinogen gamma chain): TdgClinicalTrial
